Organism: Mus musculus
Source: CellMarker 2.0
Tissue: Brain
Condition: normal

Marker genes (1):
- Col1a2 (collagen, type I, alpha 2): experiment (PMID 29545511)

Cell type: Leptomeningeal cell, Brain
Cell Ontology: CL:0000708
Papers: Single-cell profiling of the developing mouse brain and spinal cord with split-pool barcoding. Science (New York, N.Y.) 2018 (PMID 29545511)
